Gene list: YBX1
Species: Homo sapiens
Database: Enrichr library huMAP
Set type: proteins that physically interact with the named protein or belong to its complex
Resource: http://proteincomplexes.org/

Genes (32):
- ATP5PO (ATP synthase peripheral stalk subunit OSCP)
- FAU (FAU ubiquitin like and ribosomal protein S30 fusion)
- G3BP1 (G3BP stress granule assembly factor 1)
- HNRNPC (heterogeneous nuclear ribonucleoprotein C)
- HNRNPU (heterogeneous nuclear ribonucleoprotein U)
- HSP90AB1 (heat shock protein 90 alpha family class B member 1)
- PES1 (pescadillo ribosomal biogenesis factor 1)
- RPL10 (ribosomal protein L10)
- RPL11 (ribosomal protein L11)
- RPL13 (ribosomal protein L13)
- RPL14 (ribosomal protein L14)
- RPL21 (ribosomal protein L21)
- RPL22 (ribosomal protein L22)
- RPL26L1 (ribosomal protein L26 like 1)
- RPL27 (ribosomal protein L27)
- RPL27A (ribosomal protein L27a)
- RPL3 (ribosomal protein L3)
- RPL30 (ribosomal protein L30)
- RPL34 (ribosomal protein L34)
- RPL39 (ribosomal protein L39)
- RPLP2 (ribosomal protein lateral stalk subunit P2)
- RPS15 (ribosomal protein S15)
- RPS15A (ribosomal protein S15a)
- RPS20 (ribosomal protein S20)
- RPS25 (ribosomal protein S25)
- RPS3 (ribosomal protein S3)
- RPS3A (ribosomal protein S3A)
- RPS5 (ribosomal protein S5)
- RPS7 (ribosomal protein S7)
- RPS8 (ribosomal protein S8)
- RPS9 (ribosomal protein S9)
- TUFM (Tu translation elongation factor, mitochondrial)
